# PRDM12 (PR/SET domain 12)

Organism: Homo sapiens
Source: ChEA3 tissue library, adipose
Content: genes co-expressed with the factor in samples of this tissue

Co-expressed genes (300):
XXBAC-BPG118E17.10, CH507-236L23.2, CH507-338C24.2, RP11-804M7.2, RP13-26D14.2, AC103564.6, ALG1L8P, RPL26P31, RP11-429O2.1, C7orf33, MBD3L1, NDUFS5P6, RP11-331N16.1, AGGF1P5, RP11-116O11.2, RP11-474O21.2, WI2-2334D6.1, HMGB1P36, RP11-481K16.2, AC007383.6, RP13-228J13.9, RP11-93O17.1, SLC2A7, RP1-276J11.2, C1orf94,
ADAM6, AC003045.1, NPM1P47, RPS6P21, AFP, IFNL3P1, RP11-106J23.1, H3P44, PIANP, IL12A, SERINC2, IGF2BP1, MEX3A, MSI1, SSU72L2, RP11-331F4.1, GNAT2, RP11-329N22.2, MYL12BP1, CKAP4, BCAP31P2, ICAM5, RP11-359E7.3, RP11-220D10.1, CALM1P2,
HNRNPA1P38, LRRC17, RPL21P104, CENPS-CORT, CTXN1, PAICS, GUCA1A, RAI14, AK6P1, BTF3P8, PFN2, PHLDA2, CDH4, ZP4, GRIN2D, MORF4L1P4, NPM1P31, TTYH3, PPM1AP1, MAGED1, TMEM132A, RP3-412A9.15, PLEKHN1, RP11-793K1.1, ACTN1,
PDLIM4, RELL2, KRT8P22, CARTPT, CTD-2521M24.10, COL6A4P1, NPW, FHL2, EEF1GP6, OR1J2, C19orf81, NAT14, PAK4, UBA52P6, AC024060.1, SRM, SOX30, GSTA8P, RP11-159H10.1, P3H2, TPT1P1, SLC22A9, MAGED4B, WLS, QPCTL,
OR2AF1P, UBE2DNL, FOXD1, ENTREP3, P3H4, OR6P1, GOT2, KRTAP2-3, ZNF725P, SH2D5, RP11-463C8.5, CT45A2, ERCC2, SUN3, AC009237.17, AC009238.7, RAVER1, CICP26, B4GALNT4, FBLIM1, OR1D4, PHF21B, C17orf100, OR2H5P, GS1-388B5.1,
MAMSTR, MAGED4, OR5M5P, CRLF2, OR8G1, ARSJ, PLOD1, DRD5P1, RP1-305B16.3, RGMB, RP11-399N22.3, CD82, FZD2, MRPS31P2, RP11-706O15.8, BEX1, APLP1, PRSS35, RP11-144L1.8, ANKRD34A, DLX1, OR2T1, OPN1MW3, CTC-308K20.3, OR1D2,
MTND2P18, COL1A1, TMED9, SERP2, DLL3, RP11-760D2.13, HNRNPDP1, EVA1A, HNRNPA3P12, DKK3, RPSAP44, POU3F1, CCDC190, AMH, PMAIP1, GPR3, KLF16, IGF2BP3, RPL12P37, MBOAT7, RP11-312J18.5, CTPS1, TPM3P2, RP11-1082I11.2, RP11-91P24.3,
RP11-25D10.2, VARS1, PANX2, TWNK, RPS10P27, DDX3P3, CHST2, LRRC59, KNOP1P5, ADAT3, PSMD2, SPA17, HMGB1P32, FGF5, ZNF628, SEC61A1, GALNT6, TEDC2, ASPHD1, CDC25A, TMEM217, OR4D2, PIK3R2, S100A3, GEMIN8P4,
TMEM171, FLYWCH1P1, STEAP1B, SPRED3, ACOT7, KNSTRN, NOMO1, ARHGAP11A, SORCS3, WNT5B, PSD2, SLC39A13, CFAP119, BCL2L12, AC234582.1, OR11H13P, F12, RP11-73M18.2, SLC2A1, IGF2BP2, MORF4L1P5, PDLIM7, USP17L20, RPSAP38, PLOD3,
GPRIN1, NIBAN2, ZNF296, GPR173, RP11-5P18.10, WDR1, JPT1, GGT2P, LOXL1, SPATA31D4, TNFRSF12A, MPRIPP1, PCDH10, RDH8, OR11I1P, EXTL3, RRS1, MSX2, FOXC2, IFNA7, SLC7A1, ADTRP, GDNF, OR5BL1P, FIBCD1,
CTD-2158P22.1, P3H3, IGFBP2, ZFP69B, AGRN, ECT2, LA16C-349E11.1, COL27A1, AKR1B1, RP1-172B20.6, PLXNB2, FKBP1B, FAM201B, FOSL1, OR1I1, ATXN10, TUBAP1, AC009474.2, WNT7B, ASIC2, THSD4, AC139712.2, LCE2A, RAB3B, PCDHA12,
GU182357.6, POC1A, TRAF4, SOX12, TMEM198, RP13-608F4.5, OR10H4, CTD-2267D19.4, SIGMAR1, RAD51, RP11-490G8.1, DLX2, VN1R8P, OR8J1, ULBP2, TMEM158, CBARP, TCHHL1, RP11-323C15.1, AURKA, RP11-417J1.3, OR5B21, HMGA2, BCL9P1, ARHGAP23
